# pentose metabolic process

Organism: Danio rerio
Source: Gene Ontology annotations
Aspect: biological process
Evidence codes: IBA biological aspect of ancestor

The chemical reactions and pathways involving a pentose, any monosaccharide with a chain of five carbon atoms in the molecule.

Genes annotated directly (1):
- fggy (FGGY carbohydrate kinase domain containing): involved in, IBA

Further genes annotated to more specific terms (3):
- otogl (otogelin-like)
- otog (otogelin)
- uxs1 (UDP-glucuronate decarboxylase 1)

Identifier: GO:0019321
Synonyms: pentose metabolism
Parent terms: is a monosaccharide metabolic process
Child terms with annotated genes: arabinose metabolic process (2); D-xylose metabolic process (1)
